# PMC6338737-41598 2018 36135 MOESM7 ESM.xlsx-RNA Up Protein up-Gene Name

Organism: Homo sapiens
Source: Enrichr library Rummagene signatures
Set type: gene sets mined from supplementary tables of open-access papers
Resource: https://rummagene.com/

Labelled up (21):
- GLIPR2 (GLI pathogenesis related 2)
- NXN (nucleoredoxin)
- KCTD12 (potassium channel tetramerization domain containing 12)
- NME3 (NME/NM23 nucleoside diphosphate kinase 3)
- MYO1G (myosin IG)
- AAK1 (AP2 associated kinase 1)
- PXN (paxillin)
- LCP2 (lymphocyte cytosolic protein 2)
- DLGAP4 (DLG associated protein 4)
- NFKB1 (nuclear factor kappa B subunit 1)
- MICAL1 (microtubule associated monooxygenase, calponin and LIM domain containing 1)
- ZYX (zyxin)
- LIMA1 (LIM domain and actin binding 1)
- ATP2B4 (ATPase plasma membrane Ca2+ transporting 4)
- BAIAP2 (BAR/IMD domain containing adaptor protein 2)
- BCAS3 (BCAS3 microtubule associated cell migration factor)
- RNF168 (ring finger protein 168)
- MVK (mevalonate kinase)
- ITM2C (integral membrane protein 2C)
- PLGRKT (plasminogen receptor with a C-terminal lysine)
- GCAT (glycine C-acetyltransferase)

Study: PMC6338737
